Organism: Xenopus laevis
Source: Alliance of Genome Resources disease annotations
Evidence codes: IEA electronic annotation

Associated genes (317):
- abca1.L: implicated via orthology, IEA based on ABCA1 (Hsa)
- abca1.S: implicated via orthology, IEA based on ABCA1 (Hsa)
- abcg8.S: implicated via orthology, IEA based on ABCG8 (Hsa)
- ace.L: implicated via orthology, IEA based on ACE (Hsa)
- acp1.L: implicated via orthology, IEA based on ACP1 (Hsa)
- acp1.S: implicated via orthology, IEA based on ACP1 (Hsa)
- acsl1.L: marker via orthology, IEA based on ACSL1 (Hsa)
- acsl1.S: marker via orthology, IEA based on ACSL1 (Hsa)
- ada.2.S (adenosine deaminase, gene 2 S homeolog): marker via orthology, IEA based on ADA (Hsa)
- ada.L (adenosine deaminase L homeolog): marker via orthology, IEA based on ADA (Hsa)
- ada.S: marker via orthology, IEA based on ADA (Hsa)
- adipoq.L: marker via orthology, IEA based on ADIPOQ (Hsa)
- adipoq.S: marker via orthology, IEA based on ADIPOQ (Hsa)
- adipor1.L: marker via orthology, IEA based on ADIPOR1 (Hsa)
- adipor1.S: marker via orthology, IEA based on ADIPOR1 (Hsa)
- adm.L: marker via orthology, IEA based on ADM (Hsa)
- adm.S: marker via orthology, IEA based on ADM (Hsa)
- adora1.L: marker via orthology, IEA based on ADORA1 (Hsa)
- adora1.S: marker via orthology, IEA based on ADORA1 (Hsa)
- adra2b.L: implicated via orthology, IEA based on ADRA2B (Hsa)
- adra2b.S: implicated via orthology, IEA based on ADRA2B (Hsa)
- adrb2.L: implicated via orthology, IEA based on ADRB2 (Hsa)
- adrb2.S: implicated via orthology, IEA based on ADRB2 (Hsa)
- aff4.L: implicated via orthology, IEA based on AFF4 (Hsa)
- aff4.S: implicated via orthology, IEA based on AFF4 (Hsa)
- agrp.L: marker via orthology, IEA based on AGRP (Hsa)
- agrp.S: marker via orthology, IEA based on AGRP (Hsa)
- agt.L: implicated via orthology, IEA based on AGT (Hsa)
- agt.S: implicated via orthology, IEA based on AGT (Hsa)
- ahi1.L: marker via orthology, IEA based on AHI1 (Hsa)
- ahsg.L: marker via orthology, IEA based on AHSG (Hsa)
- ak1.L: marker via orthology, IEA based on AK1 (Hsa)
- ak1.S (adenylate kinase 1 S homeolog): marker via orthology, IEA based on AK1 (Hsa)
- akr1c1.L: marker via orthology, IEA based on AKR1C1 (Hsa)
- akr1c2.L: marker via orthology, IEA based on AKR1C2 (Hsa)
- akr1c2.S: marker via orthology, IEA based on AKR1C2 (Hsa)
- akt2.L: marker via orthology, IEA based on AKT2 (Hsa)
- akt2.S: marker via orthology, IEA based on AKT2 (Hsa)
- alox5ap.L: marker via orthology, IEA based on ALOX5AP (Hsa)
- alox5ap.S: marker via orthology, IEA based on ALOX5AP (Hsa)
- amh.L: marker via orthology, IEA based on AMH (Hsa)
- amh.S: marker via orthology, IEA based on AMH (Hsa)
- apoa1.L: marker via orthology, IEA based on APOA1 (Hsa)
- apoa1.S: marker via orthology, IEA based on APOA1 (Hsa)
- apob.L: marker via orthology, IEA based on APOB (Hsa)
- apob.S: marker via orthology, IEA based on APOB (Hsa)
- apoc1.L: implicated via orthology, IEA based on APOC1 (Hsa)
- apoe.L: marker via orthology, IEA based on APOE (Hsa)
- apoe.S: marker via orthology, IEA based on APOE (Hsa)
- app.L: marker via orthology, IEA based on APP (Hsa)
- app.S: marker via orthology, IEA based on APP (Hsa)
- ar.L: implicated via orthology, IEA based on AR (Hsa)
- atp5f1c.L: marker via orthology, IEA based on ATP5F1C (Hsa)
- atp5f1c.S: marker via orthology, IEA based on ATP5F1C (Hsa)
- b2m.L: marker via orthology, IEA based on B2M (Hsa)
- b2m.S: marker via orthology, IEA based on B2M (Hsa)
- bbs1.L: implicated via orthology, IEA based on BBS1 (Hsa)
- bbs2.S: implicated via orthology, IEA based on BBS2 (Hsa)
- bbs4.S: implicated via orthology, IEA based on BBS4 (Hsa)
- bdnf.L: marker via orthology, IEA based on BDNF (Hsa)
- bdnf.S: marker via orthology, IEA based on BDNF (Hsa)
- cadm2.L: implicated via orthology, IEA based on CADM2 (Hsa)
- cadm2.S: implicated via orthology, IEA based on CADM2 (Hsa)
- canx.L: marker via orthology, IEA based on CANX (Hsa)
- canx.S: marker via orthology, IEA based on CANX (Hsa)
- capn10.L: implicated via orthology, IEA based on CAPN10 (Hsa)
- cartpt.L: implicated via orthology, IEA based on CARTPT (Hsa)
- cckar.L: implicated via orthology, IEA based on CCKAR (Hsa)
- cckar.S: implicated via orthology, IEA based on CCKAR (Hsa)
- cd40lg.L (CD40 ligand (TNF superfamily, member 5, hyper-IgM syndrome) L homeolog): marker via orthology, IEA based on CD40LG (Hsa)
- cd40lg.S: marker via orthology, IEA based on CD40LG (Hsa)
- cdk4.S: implicated via orthology, IEA based on CDK4 (Hsa)
- cfd.L: marker via orthology, IEA based on CFD (Hsa)
- cidea.L: implicated via orthology, IEA based on CIDEA (Hsa)
- cidea.S: implicated via orthology, IEA based on CIDEA (Hsa)
- cnr1.L: implicated via orthology, IEA based on CNR1 (Hsa)
- cnr1.S: implicated via orthology, IEA based on CNR1 (Hsa)
- cntf.L: implicated via orthology, IEA based on CNTF (Hsa)
- comt.2.S: implicated via orthology, IEA based on COMT (Hsa)
- comt.L: implicated via orthology, IEA based on COMT (Hsa)
- comt.S: implicated via orthology, IEA based on COMT (Hsa)
- cpb2.L: marker via orthology, IEA based on CPB2 (Hsa)
- cpb2.S: marker via orthology, IEA based on CPB2 (Hsa)
- cpe.L: implicated via orthology, IEA based on CPE (Hsa)
- cpe.S: implicated via orthology, IEA based on CPE (Hsa)
- crh.L: implicated via orthology, IEA based on CRH (Hsa)
- crh.S: implicated via orthology, IEA based on CRH (Hsa)
- crhr1.2.L: implicated via orthology, IEA based on CRHR1 (Hsa)
- crhr1.2.S: implicated via orthology, IEA based on CRHR1 (Hsa)
- crp.2.L: marker via orthology, IEA based on CRP (Hsa)
- crp.2.S (C-reactive protein, pentraxin-related, gene 2 S homeolog): marker via orthology, IEA based on CRP (Hsa)
- crp.4.L (C-reactive protein, pentraxin-related, gene 4 L homeolog): marker via orthology, IEA based on CRP (Hsa)
- crp.L: marker via orthology, IEA based on CRP (Hsa)
- cyp27b1.L: implicated via orthology, IEA based on CYP27B1 (Hsa)
- cyp27b1.S: implicated via orthology, IEA based on CYP27B1 (Hsa)
- cyp2r1.L: implicated via orthology, IEA based on CYP2R1 (Hsa)
- cyp2r1.S: implicated via orthology, IEA based on CYP2R1 (Hsa)
- dgat1.L: implicated via orthology, IEA based on DGAT1 (Hsa)
- dio2.L: implicated via orthology, IEA based on DIO2 (Hsa)
- dio2.S: implicated via orthology, IEA based on DIO2 (Hsa)
- dnajc27.L: implicated via orthology, IEA based on DNAJC27 (Hsa)
- dnajc27.S: implicated via orthology, IEA based on DNAJC27 (Hsa)
- drd2.L: implicated via orthology, IEA based on DRD2 (Hsa)
- drd2.S (dopamine receptor D2 S homeolog): implicated via orthology, IEA based on DRD2 (Hsa)
- edn1.L: implicated via orthology, IEA based on EDN1 (Hsa)
- edn1.S: implicated via orthology, IEA based on EDN1 (Hsa)
- enpp1.L: implicated via orthology, IEA based on ENPP1 (Hsa)
- esrra.L: implicated via orthology, IEA based on ESRRA (Hsa)
- esrra.S: implicated via orthology, IEA based on ESRRA (Hsa)
- f2.L: marker via orthology, IEA based on F2 (Hsa)
- f2.S: marker via orthology, IEA based on F2 (Hsa)
- f7.S: implicated via orthology, IEA based on F7 (Hsa)
- faah.2.S: implicated via orthology, IEA based on FAAH (Hsa)
- faah.3.L: implicated via orthology, IEA based on FAAH (Hsa)
- faah.3.S: implicated via orthology, IEA based on FAAH (Hsa)
- faah.S: implicated via orthology, IEA based on FAAH (Hsa)
- fabp2.L: implicated via orthology, IEA based on FABP2 (Hsa)
- fabp2.S: implicated via orthology, IEA based on FABP2 (Hsa)
- fabp3.L: marker via orthology, IEA based on FABP3 (Hsa)
- fabp3.S: marker via orthology, IEA based on FABP3 (Hsa)
- fam120a.L: implicated via orthology, IEA based on FAM120A (Hsa)
- fam120a.S: implicated via orthology, IEA based on FAM120A (Hsa)
- fasn.L: marker via orthology, IEA based on FASN (Hsa)
- fgfr1.L: marker via orthology, IEA based on FGFR1 (Hsa)
- fgfr1.S: marker via orthology, IEA based on FGFR1 (Hsa)
- foxc2.L: implicated via orthology, IEA based on FOXC2 (Hsa)
- foxc2.S: implicated via orthology, IEA based on FOXC2 (Hsa)
- fto.L: implicated via orthology, IEA based on FTO (Hsa)
- gal.2.L: marker via orthology, IEA based on GAL (Hsa)
- gal.2.S: marker via orthology, IEA based on GAL (Hsa)
- galr1.L: implicated via orthology, IEA based on GALR1 (Hsa)
- galr1.S: implicated via orthology, IEA based on GALR1 (Hsa)
- gckr.L: implicated via orthology, IEA based on GCKR (Hsa)
- gfpt1.S (glutamine--fructose-6-phosphate transaminase 1 S homeolog): implicated via orthology, IEA based on GFPT1 (Hsa)
- ghsr.L: implicated via orthology, IEA based on GHSR (Hsa)
- ghsr.S: implicated via orthology, IEA based on GHSR (Hsa)
- gip.L: marker via orthology, IEA based on GIP (Hsa)
- gip.S: marker via orthology, IEA based on GIP (Hsa)
- gipr.L: marker via orthology, IEA based on GIPR (Hsa)
- gipr.S (gastric inhibitory polypeptide receptor S homeolog): marker via orthology, IEA based on GIPR (Hsa)
- glp1r.L: implicated via orthology, IEA based on GLP1R (Hsa)
- glp1r.S: implicated via orthology, IEA based on GLP1R (Hsa)
- gnas.L: implicated via orthology, IEA based on GNAS (Hsa)
- gnas.S: implicated via orthology, IEA based on GNAS (Hsa)
- hcrt.L: marker via orthology, IEA based on HCRT (Hsa)
- hcrt.S: marker via orthology, IEA based on HCRT (Hsa)
- hdac4.L: marker via orthology, IEA based on HDAC4 (Hsa)
- hdac4.S: marker via orthology, IEA based on HDAC4 (Hsa)
- hgf.L: marker via orthology, IEA based on HGF (Hsa)
- hgf.S: marker via orthology, IEA based on HGF (Hsa)
- hif1a.L (hypoxia inducible factor 1 subunit alpha L homeolog): marker via orthology, IEA based on HIF1A (Hsa)
- hif1a.S: marker via orthology, IEA based on HIF1A (Hsa)
- hk1.L: implicated via orthology, IEA based on HK1 (Hsa)
- hk1.S: implicated via orthology, IEA based on HK1 (Hsa)
- hk3.L: implicated via orthology, IEA based on HK2 (Hsa)
- hk3.S: implicated via orthology, IEA based on HK2 (Hsa)
- hsd11b1.L: marker via orthology, IEA based on HSD11B1 (Hsa)
- hsd11b1.S (hydroxysteroid (11-beta) dehydrogenase 1 S homeolog): marker via orthology, IEA based on HSD11B1 (Hsa)
- hsd11b2.L: implicated via orthology, IEA based on HSD11B2 (Hsa)
- htr2a.L: implicated via orthology, IEA based on HTR2A (Hsa)
- htr2a.S: implicated via orthology, IEA based on HTR2A (Hsa)
- htr2c.L: implicated via orthology, IEA based on HTR2C (Hsa)
- htr2c.S: implicated via orthology, IEA based on HTR2C (Hsa)
- igfbp2.L: implicated via orthology, IEA based on IGFBP2 (Hsa)
- igfbp2.S: implicated via orthology, IEA based on IGFBP2 (Hsa)
- il10.L: marker via orthology, IEA based on IL10 (Hsa)
- il10.S: marker via orthology, IEA based on IL10 (Hsa)
- il1b.L: marker via orthology, IEA based on IL1B (Hsa)
- il1b.S (interleukin 1 beta S homeolog): marker via orthology, IEA based on IL1B (Hsa)
- il6.L: implicated via orthology, IEA based on IL6 (Hsa)
- il6.S: implicated via orthology, IEA based on IL6 (Hsa)
- il6r.L: implicated via orthology, IEA based on IL6R (Hsa) | marker via orthology, IEA based on IL6R (Hsa)
- il6r.S: implicated via orthology, IEA based on IL6R (Hsa) | marker via orthology, IEA based on IL6R (Hsa)
- inppl1a.L: implicated via orthology, IEA based on INPPL1 (Hsa)
- ins.L: implicated via orthology, IEA based on INS (Hsa)
- ins.S: implicated via orthology, IEA based on INS (Hsa)
- insr.L: implicated via orthology, IEA based on INSR (Hsa)
- insr.S: implicated via orthology, IEA based on INSR (Hsa)
- jak2.L: marker via orthology, IEA based on JAK2 (Hsa)
- jak2.S: marker via orthology, IEA based on JAK2 (Hsa)
- lep.L: implicated via orthology, IEA based on LEP (Hsa)
- lep.S: implicated via orthology, IEA based on LEP (Hsa)
- lepr.L: implicated via orthology, IEA based on LEPR (Hsa)
- lepr.S: implicated via orthology, IEA based on LEPR (Hsa)
- lipc.L: marker via orthology, IEA based on LIPC (Hsa)
- lipc.S (lipase C, hepatic type S homeolog): marker via orthology, IEA based on LIPC (Hsa)
- lipg.L: marker via orthology, IEA based on LIPG (Hsa)
- lipg.S: marker via orthology, IEA based on LIPG (Hsa)
- mapk1.L: marker via orthology, IEA based on MAPK1 (Hsa)
- mapk1.S: marker via orthology, IEA based on MAPK1 (Hsa)
- mbl2.L: implicated via orthology, IEA based on MBL2 (Hsa)
- mc3r.L: implicated via orthology, IEA based on MC3R (Hsa)
- mc3r.S: implicated via orthology, IEA based on MC3R (Hsa)
- mc4r.L: implicated via orthology, IEA based on MC4R (Hsa)
- mc4r.S: implicated via orthology, IEA based on MC4R (Hsa)
- mfn2.L: marker via orthology, IEA based on MFN2 (Hsa)
- mfn2.S: marker via orthology, IEA based on MFN2 (Hsa)
- mif.L: marker via orthology, IEA based on MIF (Hsa)
- mkks.L: implicated via orthology, IEA based on MKKS (Hsa)
- mlxipl.L: marker via orthology, IEA based on MLXIPL (Hsa)
- mlxipl.S: marker via orthology, IEA based on MLXIPL (Hsa)
- mmp9.2.L: marker via orthology, IEA based on MMP9 (Hsa)
- mmp9.2.S: marker via orthology, IEA based on MMP9 (Hsa)
- mmp9.S: marker via orthology, IEA based on MMP9 (Hsa)
- mttp.2.S (microsomal triglyceride transfer protein, gene 2 S homeolog): implicated via orthology, IEA based on MTTP (Hsa)
- mttp.L: implicated via orthology, IEA based on MTTP (Hsa)
- mttp.S: implicated via orthology, IEA based on MTTP (Hsa)
- nampt.L: marker via orthology, IEA based on NAMPT (Hsa)
- nampt.S: marker via orthology, IEA based on NAMPT (Hsa)
- ncoa3.L: implicated via orthology, IEA based on NCOA3 (Hsa)
- ncoa3.S (nuclear receptor coactivator 3 S homeolog): implicated via orthology, IEA based on NCOA3 (Hsa)
- neurod1.L: marker via orthology, IEA based on NEUROD1 (Hsa)
- neurod1.S: marker via orthology, IEA based on NEUROD1 (Hsa)
- nfe2l2.L: marker via orthology, IEA based on NFE2L2 (Hsa)
- nfe2l2.S: marker via orthology, IEA based on NFE2L2 (Hsa)
- nmb.L: implicated via orthology, IEA based on NMB (Hsa)
- nmb.S: implicated via orthology, IEA based on NMB (Hsa)
- nmu.L: implicated via orthology, IEA based on NMU (Hsa)
- nmu.S: implicated via orthology, IEA based on NMU (Hsa)
- nos2.L: marker via orthology, IEA based on NOS2 (Hsa)
- nos2.S: marker via orthology, IEA based on NOS2 (Hsa)
- nppa.L: marker via orthology, IEA based on NPPA (Hsa)
- nppa.S: marker via orthology, IEA based on NPPA (Hsa)
- nppb.L: implicated via orthology, IEA based on NPPB (Hsa)
- nppb.S: implicated via orthology, IEA based on NPPB (Hsa)
- npy2r.L (neuropeptide Y receptor Y2 L homeolog): implicated via orthology, IEA based on NPY2R (Hsa)
- npy2r.S: implicated via orthology, IEA based on NPY2R (Hsa)
- npy2rl.S: implicated via orthology, IEA based on NPY2R (Hsa)
- npy5r.L: implicated via orthology, IEA based on NPY5R (Hsa)
- npy5r.S: implicated via orthology, IEA based on NPY5R (Hsa)
- nr0b2.L: implicated via orthology, IEA based on NR0B2 (Hsa)
- nr0b2.S: implicated via orthology, IEA based on NR0B2 (Hsa)
- nr1h2.L: implicated via orthology, IEA based on NR1H2 (Hsa)
- nr1h2.S: implicated via orthology, IEA based on NR1H2 (Hsa)
- nr3c1.L: implicated via orthology, IEA based on NR3C1 (Hsa)
- nr3c1.S: implicated via orthology, IEA based on NR3C1 (Hsa)
- ntrk2.L: implicated via orthology, IEA based on NTRK2 (Hsa)
- ntrk2.S: implicated via orthology, IEA based on NTRK2 (Hsa)
- nts.L: implicated via orthology, IEA based on NTS (Hsa)
- nts.S (neurotensin S homeolog): implicated via orthology, IEA based on NTS (Hsa)
- olfm4.L (olfactomedin 4 L homeolog): implicated via orthology, IEA based on OLFM4 (Hsa)
- oprm1.L: implicated via orthology, IEA based on OPRM1 (Hsa)
- oprm1.S: implicated via orthology, IEA based on OPRM1 (Hsa)
- pcsk1.L: implicated via orthology, IEA based on PCSK1 (Hsa)
- pcsk1.S: implicated via orthology, IEA based on PCSK1 (Hsa)
- pdp1.L (pyruvate dehydrogenase phosphatase catalytic subunit 1 L homeolog): implicated via orthology, IEA based on PDP1 (Hsa)
- pdx1.L: marker via orthology, IEA based on PDX1 (Hsa)
- pdx1.S: marker via orthology, IEA based on PDX1 (Hsa)
- pgr.L: implicated via orthology, IEA based on PGR (Hsa)
- pgr.S: implicated via orthology, IEA based on PGR (Hsa)
- plat.L: marker via orthology, IEA based on PLAT (Hsa)
- plin1.L: implicated via orthology, IEA based on PLIN1 (Hsa)
- pomc.L: implicated via orthology, IEA based on POMC (Hsa)
- pomc.S: implicated via orthology, IEA based on POMC (Hsa)
- ppargc1b.L: implicated via orthology, IEA based on PPARGC1B (Hsa)
- ppargc1b.S: implicated via orthology, IEA based on PPARGC1B (Hsa)
- prl.2.L (prolactin, gene 2 L homeolog): marker via orthology, IEA based on PRL (Hsa)
- prl.2.S: marker via orthology, IEA based on PRL (Hsa)
- prl.L: marker via orthology, IEA based on PRL (Hsa)
- prl.S (prolactin, gene 1 S homeolog): marker via orthology, IEA based on PRL (Hsa)
- ptprf.L: marker via orthology, IEA based on PTPRF (Hsa)
- ptprf.S: marker via orthology, IEA based on PTPRF (Hsa)
- rb1.S: marker via orthology, IEA based on RB1 (Hsa)
- rbp4.L: marker via orthology, IEA based on RBP4 (Hsa)
- rbp4.S: marker via orthology, IEA based on RBP4 (Hsa)
- rela.L: marker via orthology, IEA based on RELA (Hsa)
- rela.S: marker via orthology, IEA based on RELA (Hsa)
- ren.S: marker via orthology, IEA based on REN (Hsa)
- sdc3.L: implicated via orthology, IEA based on SDC3 (Hsa)
- sdc3.S: implicated via orthology, IEA based on SDC3 (Hsa)
- selp.L: marker via orthology, IEA based on SELP (Hsa)
- selp.S: marker via orthology, IEA based on SELP (Hsa)
- serpinf1.L: implicated via orthology, IEA based on SERPINF1 (Hsa)
- sim1.L: implicated via orthology, IEA based on SIM1 (Hsa)
- sim1.S: implicated via orthology, IEA based on SIM1 (Hsa)
- slc27a4.L: marker via orthology, IEA based on SLC27A4 (Hsa)
- slc27a4.S: marker via orthology, IEA based on SLC27A4 (Hsa)
- slc2a1.L: implicated via orthology, IEA based on SLC2A1 (Hsa)
- slc2a1.S: implicated via orthology, IEA based on SLC2A1 (Hsa)
- slc6a14.2.L: implicated via orthology, IEA based on SLC6A14 (Hsa)
- slc6a14.L: implicated via orthology, IEA based on SLC6A14 (Hsa)
- slc6a3.S (solute carrier family 6 (neurotransmitter transporter), member 3 S homeolog): implicated via orthology, IEA based on SLC6A3 (Hsa)
- sncaip.L: implicated via orthology, IEA based on SNCAIP (Hsa)
- sncaip.S: implicated via orthology, IEA based on SNCAIP (Hsa)
- socs3.L: marker via orthology, IEA based on SOCS3 (Hsa)
- socs3.S: marker via orthology, IEA based on SOCS3 (Hsa)
- socs3l.L: marker via orthology, IEA based on SOCS3 (Hsa)
- socs3l.S: marker via orthology, IEA based on SOCS3 (Hsa)
- sorbs1.L: implicated via orthology, IEA based on SORBS1 (Hsa)
- sorbs1.S (sorbin and SH3 domain containing 1 S homeolog): implicated via orthology, IEA based on SORBS1 (Hsa)
- stat3.L: implicated via orthology, IEA based on STAT3 (Hsa)
- tfam.L: marker via orthology, IEA based on TFAM (Hsa)
- tfam.S (transcription factor A, mitochondrial S homeolog): marker via orthology, IEA based on TFAM (Hsa)
- tgfb1.L: marker via orthology, IEA based on TGFB1 (Hsa)
- tgfb1.S: marker via orthology, IEA based on TGFB1 (Hsa)
- th.L: implicated via orthology, IEA based on TH (Hsa)
- th.S: implicated via orthology, IEA based on TH (Hsa)
- thbs1.L: marker via orthology, IEA based on THBS1 (Hsa)
- thbs1.S: marker via orthology, IEA based on THBS1 (Hsa)
- tmem18.L: implicated via orthology, IEA based on TMEM18 (Hsa)
- tmem18.S: implicated via orthology, IEA based on TMEM18 (Hsa)
- tnf.L: marker via orthology, IEA based on TNF (Hsa)
- tnf.S: marker via orthology, IEA based on TNF (Hsa)
- tnfrsf1a.L: marker via orthology, IEA based on TNFRSF1A (Hsa)
- tnfrsf1a.S: marker via orthology, IEA based on TNFRSF1A (Hsa)
- tub.L: implicated via orthology, IEA based on TUB (Hsa)
- tub.S: implicated via orthology, IEA based on TUB (Hsa)
- ucp1.L: implicated via orthology, IEA based on UCP1 (Hsa)
- ucp1.S: implicated via orthology, IEA based on UCP1 (Hsa)
- ucp2.L: implicated via orthology, IEA based on UCP2 (Hsa)
- ucp2.S: implicated via orthology, IEA based on UCP2 (Hsa)
- ucp3.L: implicated via orthology, IEA based on UCP3 (Hsa)
- vhl.L: marker via orthology, IEA based on VHL (Hsa)
- vhl.S: marker via orthology, IEA based on VHL (Hsa)
- vwf.L: marker via orthology, IEA based on VWF (Hsa)
- wnt10b.L: implicated via orthology, IEA based on WNT10B (Hsa)
- wnt10b.S (Wnt family member 10B S homeolog): implicated via orthology, IEA based on WNT10B (Hsa)

Further genes annotated to more specific terms (44):
- acss2.2.L (acyl-CoA synthetase short-chain family member 2, gene 2 L homeolog)
- acss2.2.S (acyl-CoA synthetase short-chain family member 2, gene 2 S homeolog)
- acss2.L (acyl-CoA synthetase short chain family member 2, gene 1 L homeolog)
- apln.L (apelin L homeolog)
- apln.S (apelin S homeolog)
- aqp7.L (aquaporin 7 L homeolog)
- aqp7.S (aquaporin 7 S homeolog)
- cck.L (cholecystokinin L homeolog)
- cck.S (cholecystokinin S homeolog)
- cela2a.L (chymotrypsin like elastase 2A L homeolog)
- cep19.L (centrosomal protein 19kDa L homeolog)
- ctnnbl1.L (catenin beta like 1 L homeolog)
- ctnnbl1.S (catenin beta like 1 S homeolog)
- cyfip1.L (cytoplasmic FMR1 interacting protein 1 L homeolog)
- cyfip1.S (cytoplasmic FMR1 interacting protein 1 S homeolog)
- cyp2k4.4.L (cytochrome P450 family 2 subfamily k member 4 gene 4 L homeolog)
- cyp7a1.L (cytochrome P450 family 7 subfamily A member 1 L homeolog)
- cyp7a1.S (cytochrome P450 family 7 subfamily A member 1 S homeolog)
- eif2s3.L (eukaryotic translation initiation factor 2 subunit gamma L homeolog)
- eif2s3.S (eukaryotic translation initiation factor 2 subunit gamma S homeolog)
- hdac8.L (histone deacetylase 8 L homeolog)
- hmgcr.L (3-hydroxy-3-methylglutaryl-CoA reductase L homeolog)
- hmgcr.S (3-hydroxy-3-methylglutaryl-CoA reductase S homeolog)
- las1l.L (LAS1-like, ribosome biogenesis factor L homeolog)
- las1l.S (LAS1-like, ribosome biogenesis factor S homeolog)
- lpin1.L (lipin 1 L homeolog)
- lpin1.S (lipin 1 S homeolog)
- mchr1.2.L (melanin-concentrating hormone receptor 1, gene 2 L homeolog)
- mchr1.2.S (melanin-concentrating hormone receptor 1, gene 2 S homeolog)
- mchr1.L (melanin concentrating hormone receptor 1 L homeolog)
- mchr1.S (melanin concentrating hormone receptor 1 S homeolog)
- phf6.L (PHD finger protein 6 L homeolog)
- phf6.S (PHD finger protein 6 S homeolog)
- ppara.L (peroxisome proliferator activated receptor alpha L homeolog)
- ppara.S (peroxisome proliferator activated receptor alpha S homeolog)
- ppargc1a.L (PPARG coactivator 1 alpha L homeolog)
- ppargc1a.S (PPARG coactivator 1 alpha S homeolog)
- scarb1.L (scavenger receptor class B member 1 L homeolog)
- scarb1.S (scavenger receptor class B member 1 S homeolog)
- trip12.L (thyroid hormone receptor interactor 12 L homeolog)
- trip12.S (thyroid hormone receptor interactor 12 S homeolog)
- vldlr.L (very low density lipoprotein receptor L homeolog)
- vldlr.S (very low density lipoprotein receptor S homeolog)
- vps13b.L (vacuolar protein sorting 13 homolog B L homeolog)

Disease: obesity
An overnutrition that is characterized by excess body fat, traditionally defined as an elevated ratio of weight to height (specifically 30 kilograms per meter squared), has material basis in a multifactorial etiology related to excess nutrition intake, decreased caloric utilization, and genetic susceptibility, and possibly medications and certain disorders of metabolism, endocrine function, and mental illness.
Identifier: DOID:9970
Synonyms: obesity disorder
Parent terms: is a overnutrition; is a Overweight
Child terms with annotated genes: Borjeson-Forssman-Lehmann syndrome (2); early-onset obesity, adrenal insufficiency, and red hair (2); MEHMO syndrome (2); Wilson-Turner syndrome (3); Clark-Baraitser syndrome (2); Cohen syndrome (1); proprotein convertase 1/3 deficiency (2); morbid obesity (49); Prader-Willi syndrome (4); Abdominal Obesity (2)
